Structure: ABaraaappa
Species: Caenorhabditis elegans
Database: Alliance of Genome Resources curated wild-type expression
Description: embryonic cell
Identifier: WBbt:0006437
Parent terms: is a embryonic cell

Genes expressed here (2):
- egl-18 (Putative transcription factor egl-18): (Nematoda Life Stage, in situ reporter) PMID:11532911
- elt-6 (Transcription factor elt-6): (Nematoda Life Stage, in situ reporter) PMID:11532911
